Organism: Homo sapiens
Source: DisGeNET, all sources
Class: Mental or Behavioral Dysfunction

Score below 0.1, mostly text-mined (6):
CD40, COMT, NFKB1, ARHGEF7, ASCC1, H3P40

Disease: Incipient Schizophrenia
UMLS: C0021151
